Organism: Gallus gallus
Source: Gene Ontology annotations
Aspect: biological process
Evidence codes: IBA biological aspect of ancestor

Genes annotated directly (1):
- TNFRSF1B (TNF receptor superfamily member 1B): involved in, IBA

Further genes annotated to more specific terms (12):
- B2M (beta-2-microglobulin)
- TRAF6 (TNF receptor associated factor 6)
- TRAF2 (TNF receptor associated factor 2)
- IL18R1 (interleukin 18 receptor 1)
- ARID5A (AT rich interactive domain 5A (MRF1-like))
- IL1RL2 (interleukin 1 receptor like 2)
- TBX21 (T-box transcription factor 21)
- PRKCZ (protein kinase C zeta)
- RSAD2 (radical S-adenosyl methionine domain containing 2)
- DENND1B (DENN domain containing 1B)
- PCASP1 (paracaspase 1)
- CD81 (CD81 molecule)

GO term: regulation of T cell cytokine production
Any process that modulates the frequency, rate, or extent of T cell cytokine production.
Identifier: GO:0002724
Synonyms: regulation of T lymphocyte cytokine production; regulation of T-cell cytokine production; regulation of T-lymphocyte cytokine production
Parent terms: is a regulation of T cell mediated immunity; is a regulation of cytokine production involved in immune response
Regulates: regulates T cell cytokine production
Child terms with annotated genes: negative regulation of T cell cytokine production (1); positive regulation of T cell cytokine production (12); regulation of T-helper 2 cell cytokine production (5); regulation of T-helper 1 cell cytokine production (4)
